Relations of Homo sapiens C12orf76 in curated interaction databases, through Pathway Commons

C12orf76 interacts with CDC37 (IntAct) [PMID 25036637]; FKBP5 (IntAct) [PMID 25036637]; RIGI (BioGRID) [PMID 32513696].